# MP_OCULAR_HYPERTELORISM

Organism: Mus musculus
Source: MSigDB 2026.2.Mm, Mammalian Phenotype Ontology

increased interpupillary distance, i.e. increased distance between the center of the pupils of the two eyes

Members (30):
- Alx4 (aristaless-like homeobox 4)
- Arsb (arylsulfatase B)
- B3glct (beta-3-glucosyltransferase)
- Crkl (Crk like proto-oncogene, adaptor protein)
- Ctnnb1 (catenin beta 1)
- Dnmt3b (DNA methyltransferase 3B)
- Fgf9 (fibroblast growth factor 9)
- Fgfr1 (fibroblast growth factor receptor 1)
- Fgfr2 (fibroblast growth factor receptor 2)
- Fgfr3 (fibroblast growth factor receptor 3)
- Hnrnph2 (heterogeneous nuclear ribonucleoprotein H2)
- Idua (iduronidase, alpha-L)
- Kras (Kras proto-oncogene, GTPase)
- Lpar1 (lysophosphatidic acid receptor 1)
- Ltbp3 (latent transforming growth factor beta binding protein 3)
- Lztr1 (leucine-zipper-like transcriptional regulator, 1)
- Mks1 (MKS transition zone complex subunit 1)
- Pfas (phosphoribosylformylglycinamidine synthase (FGAR amidotransferase))
- Prickle1 (prickle planar cell polarity protein 1)
- Ptch1 (patched 1)
- Ptpn11 (protein tyrosine phosphatase, non-receptor type 11)
- Raf1 (Raf1 proto-oncogene, serine/threonine kinase)
- Ror2 (receptor tyrosine kinase-like orphan receptor 2)
- Rreb1 (ras responsive element binding protein 1)
- Sh3pxd2b (SH3 and PX domains 2B)
- Sos1 (SOS Ras/Rac guanine nucleotide exchange factor 1)
- Sp8 (trans-acting transcription factor 8)
- Tbx15 (T-box 15)
- Tet1 (tet methylcytosine dioxygenase 1)
- Tmem53 (transmembrane protein 53)

Exact source: MP:0001300
